Organism: Homo sapiens
Source: Alliance of Genome Resources disease annotations
Evidence codes: IAGP association of genotype and phenotype

Associated genes (1):
- PTRHD1 (peptidyl-tRNA hydrolase domain containing 1): implicated, IAGP

Disease: secondary Parkinson disease
Conditions which feature clinical manifestations resembling primary Parkinson's disease that are caused by a known or suspected condition. Examples include parkinsonism caused by vascular injury, drugs, trauma, toxin exposure, neoplasms, infections and degenerative or hereditary conditions. Clinical features may include bradykinesia, rigidity, parkinsonian gait, and masked facies. In general, tremor is less prominent in secondary parkinsonism than in the primary form. (From Joynt, Clinical Neurology, 1998, Ch38, pp39-42)
Identifier: DOID:13548
Synonyms: atherosclerotic parkinsonism; disorder presenting primarily with parkinsonism; secondary Parkinson's disease; secondary parkinsonism; Secondary Vascular Parkinson's Disease; secondary vascular Parkinson disease
Parent terms: is a Parkinsonism; is a neurodegenerative disease
